CBM complex (GO:0032449)
Homo sapiens, miEAA, GO Annotations indirect mature

microRNAs (140):
hsa-miR-16-5p, hsa-miR-3689a-3p, hsa-miR-6825-5p, hsa-miR-605-3p, hsa-miR-7106-5p, hsa-miR-450a-1-3p, hsa-miR-590-3p, hsa-miR-6779-5p, hsa-miR-520f-3p, hsa-miR-2278, hsa-miR-182-5p, hsa-miR-512-3p, hsa-miR-650, hsa-miR-6823-3p, hsa-miR-200c-3p, hsa-miR-495-5p, hsa-miR-424-5p, hsa-miR-3132, hsa-miR-6840-3p, hsa-miR-574-5p, hsa-miR-21-5p, hsa-miR-34b-5p, hsa-miR-106a-5p, hsa-miR-100-5p, hsa-miR-3686,
hsa-miR-30c-2-3p, hsa-miR-6871-5p, hsa-miR-92a-2-5p, hsa-miR-34a-5p, hsa-miR-197-5p, hsa-miR-4745-5p, hsa-miR-4738-3p, hsa-miR-4777-3p, hsa-miR-375-3p, hsa-miR-3192-3p, hsa-miR-2114-3p, hsa-miR-26a-5p, hsa-miR-6516-5p, hsa-miR-96-5p, hsa-miR-383-3p, hsa-miR-1827, hsa-miR-5697, hsa-miR-875-5p, hsa-miR-548aw, hsa-miR-4671-3p, hsa-miR-330-5p, hsa-miR-6861-5p, hsa-miR-30b-3p, hsa-miR-1247-3p, hsa-miR-6073,
hsa-miR-668-3p, hsa-miR-429, hsa-miR-6799-5p, hsa-miR-4728-5p, hsa-miR-3664-5p, hsa-miR-15a-5p, hsa-miR-33a-3p, hsa-miR-4449, hsa-miR-4762-3p, hsa-miR-1468-3p, hsa-miR-449c-5p, hsa-miR-1910-3p, hsa-miR-181d-5p, hsa-miR-146a-5p, hsa-miR-4717-5p, hsa-miR-24-3p, hsa-miR-103a-3p, hsa-miR-3913-5p, hsa-miR-3150a-3p, hsa-miR-1271-5p, hsa-miR-548au-3p, hsa-miR-181b-5p, hsa-miR-409-3p, hsa-miR-6511a-5p, hsa-miR-302c-3p,
hsa-miR-142-3p, hsa-miR-200a-3p, hsa-miR-3681-5p, hsa-miR-6849-5p, hsa-miR-3613-3p, hsa-miR-6513-5p, hsa-miR-2681-5p, hsa-miR-6501-3p, hsa-miR-4775, hsa-miR-7150, hsa-miR-141-3p, hsa-miR-6873-5p, hsa-miR-3175, hsa-miR-149-3p, hsa-miR-4735-5p, hsa-miR-4743-5p, hsa-miR-455-3p, hsa-miR-4455, hsa-miR-648, hsa-miR-30c-1-3p, hsa-miR-4473, hsa-miR-3122, hsa-miR-4481, hsa-miR-6838-5p, hsa-miR-155-5p,
hsa-miR-19b-3p, hsa-miR-497-5p, hsa-miR-1229-5p, hsa-miR-195-5p, hsa-miR-19a-3p, hsa-miR-491-5p, hsa-miR-6124, hsa-miR-218-5p, hsa-miR-3689c, hsa-miR-1273h-5p, hsa-miR-4668-5p, hsa-miR-3689b-3p, hsa-miR-548x-5p, hsa-miR-539-5p, hsa-miR-5008-5p, hsa-miR-6763-5p, hsa-miR-887-5p, hsa-miR-33a-5p, hsa-miR-6780a-5p, hsa-miR-2682-5p, hsa-miR-1343-5p, hsa-miR-6730-5p, hsa-miR-3714, hsa-miR-15b-5p, hsa-miR-298,
hsa-miR-1306-5p, hsa-miR-146b-5p, hsa-miR-6788-5p, hsa-miR-6883-5p, hsa-miR-200b-3p, hsa-miR-340-5p, hsa-miR-6740-5p, hsa-miR-6499-3p, hsa-miR-6785-5p, hsa-miR-548f-5p, hsa-miR-548aj-5p, hsa-miR-3148, hsa-miR-3612, hsa-miR-548g-5p, hsa-miR-939-5p
